# protein-lysine N-methyltransferase activity

Organism: Dictyostelium discoideum
Source: Gene Ontology annotations
Aspect: molecular function
Evidence codes: IBA biological aspect of ancestor; IEA electronic annotation

Catalysis of the transfer of a methyl group from S-adenosyl-L-methionine to the epsilon-amino group of a lysine residue in a protein substrate.

Genes annotated directly (2):
- DDB_G0278427 (hypothetical protein): enables, IBA; IEA
- DDB_G0287857 (hypothetical protein): enables, IEA

Genes annotated directly: enables, IBA (22):
- bopA (hypothetical protein)
- cnrI (SET domain-containing protein)
- DDB_G0267502 (hypothetical protein)
- DDB_G0268252 (hypothetical protein)
- DDB_G0268386 (hypothetical protein)
- DDB_G0268558 (hypothetical protein)
- DDB_G0273253 (SET domain-containing protein)
- DDB_G0273393 (MYND-type zinc finger-containing protein)
- DDB_G0273589 (SET domain-containing protein)
- DDB_G0273591 (MYND-type zinc finger-containing protein)
- DDB_G0277331 (SET domain-containing protein)
- DDB_G0278829 (hypothetical protein)
- DDB_G0280123 (hypothetical protein)
- DDB_G0281543 (hypothetical protein)
- DDB_G0282393 (hypothetical protein)
- DDB_G0283443 (SET domain-containing protein)
- DDB_G0288495 (hypothetical protein)
- DDB_G0289303 (SET domain-containing protein)
- DDB_G0290183 (hypothetical protein)
- DDB_G0292140 (SET domain-containing protein)
- DDB_G0292454 (SET domain-containing protein)
- DDB_G0294629 (SET domain-containing protein)

Genes annotated directly: enables, IEA; IBA (4):
DDB_G0272708, DDB_G0275621, DDB_G0280421, DDB_G0288227

Further genes annotated to more specific terms (10):
- DDB_G0268280 (hypothetical protein)
- DDB_G0293294 (hypothetical protein)
- DDB_G0279347 (hypothetical protein)
- DDB_G0294595 (MYND-type zinc finger-containing protein)
- DDB_G0271754 (hypothetical protein)
- DDB_G0269826 (hypothetical protein)
- dotA (DOT1 domain-containing protein)
- DDB_G0268132 (SET domain-containing protein)
- DDB_G0293118 (hypothetical protein)
- set1 (SET domain-containing protein)

Identifier: GO:0016279
Synonyms: protein (lysine) methyltransferase activity; protein lysine methylase activity
Parent terms: is a protein methyltransferase activity; is a lysine N-methyltransferase activity
Child terms with annotated genes: histone H3K79 methyltransferase activity (1); histone H4K20 methyltransferase activity (3); histone H3K4 methyltransferase activity (7); histone H3K36 methyltransferase activity (2)
